# MP_DECREASED_COMPACT_BONE_AREA

Organism: Mus musculus
Source: MSigDB 2026.2.Mm, Mammalian Phenotype Ontology

reduction in the total amount of cross-sectional area of compact bone tissue

Members (20):
Ankrd11, Clcn7, Col1a2, Enam, Esr1, Fgr, Ifitm5, Klf10, Nlrp3, Notch2, Pdia3, Pls3, Ppib, Runx3, Son, Terc, Thra, Wnt16, Wwox, Zfp467

Exact source: MP:0010968
